microRNA set: NONMMUG031056
Species: Mus musculus
Database: miEAA, NPInter mature

microRNAs (3):
mmu-miR-186-5p, mmu-miR-340-5p, mmu-miR-488-3p
